Organism: Homo sapiens
Source: Probes & Drugs

Targets (5):
- DRD2 (dopamine receptor D2): biochemical pActivity 8.74
- DRD4 (dopamine receptor D4): biochemical pActivity 8.74
- DRD1 (dopamine receptor D1): biochemical pActivity 8.74
- DRD5 (dopamine receptor D5): biochemical pActivity 8.74
- DRD3 (dopamine receptor D3): biochemical pActivity 8.74

Compound: SKF-89124A
